Baz2b
Mus musculus, miEAA, NPInter mature

microRNAs (23):
- mmu-miR-101a-3p
- mmu-miR-101b-3p
- mmu-miR-128-3p
- mmu-miR-134-5p
- mmu-miR-135a-5p
- mmu-miR-135b-5p
- mmu-miR-139-3p
- mmu-miR-144-3p
- mmu-miR-154-3p
- mmu-miR-1971
- mmu-miR-1981-5p
- mmu-miR-27a-3p
- mmu-miR-30a-3p
- mmu-miR-30b-3p
- mmu-miR-30c-2-3p
- mmu-miR-30d-5p
- mmu-miR-30e-3p
- mmu-miR-384-3p
- mmu-miR-410-3p
- mmu-miR-582-3p
- mmu-miR-676-3p
- mmu-miR-758-3p
- mmu-miR-770-3p
